Organism: Homo sapiens
Source: Harmonizome dataset COMPARTMENTS Text-mining Protein Localization Evidence Scores
Set type: cellular component
Association: protein-cellular component associations from automated text-mining of biomedical literature
Measurement: association by text-mining

Genes (353):
FOXJ1, CABYR, DNAH9, SERPINE2, CCDC39, DNAH5, PKD2, CEP290, BBS7, RAB8A, SPAG16, SPEF2, DNAAF11, B9D1, DRC2, DNAI1, SPAG6, ARL13B, RPGR, NPHP4, BBS5, BBS4, PKD1L1, AKAP3, IFT20,
DNAJB13, TCTN1, STK36, TMEM231, RPGRIP1L, CC2D2A, RPGRIP1, DNAH11, B9D2, LPIN3, DNAAF1, INVS, DNAI2, BBS1, CCDC40, RHO, DNAAF5, DPCD, RFX7, SSTR3, ARL6, TCTN2, IFT88, GUCY2C, SPA17,
GALNT11, GALNT16, RFX3, MKS1, NPR1, SHH, TTC8, CFAP97, RSPH1, TUBA1A, KIF27, DRC4, IFT52, RFX1, HYDIN, DNAAF2, CEP164, COA8, RSPH3, ARL3, PACRG, CALM3, CALM2, CALM1, TTBK2,
ATP5MK, KATNAL2, BBS2, SMO, AKAP14, IQCB1, ACP3, C2CD3, SNTN, CCNO, DAW1, DYNC1H1, BBS12, NME8, TF, NPHP1, KIAA0586, DNAAF4, CFAP161, ULK4, ODAD4, TMEM216, TCTN3, GUCY2D, NME7,
DNAH14, DNAH12, KIF17, SPAG17, TTLL6, DZIP1L, SLC26A8, CATSPERB, CATSPERG, PRICKLE2, IFT172, LCA5, AKAP4, GLI3, MNS1, CEP131, DNAH8, SPEF1, ROPN1, PKD1, UNC119B, TRAPPC3, DNAH7, ANAPC2, RCVRN,
DNAH10, DRC7, TTC29, DYNC2LI1, INMT, MCHR1, TBC1D32, TTLL8, TMEM67, ENTPD2, CEP162, OFD1, VIPR2, TMEM237, IFT46, CEP41, UNC119, IFT54, ZMYND10, ULK3, CCDC78, TPGS1, TBPL1, NME5, DGAT2L6,
NPHP3, SLC47A2, COBL, SEPTIN2, DZIP1, NPFFR2, GLI1, SFXN2, RILPL1, IGHV1-2, FDFT1, IFT56, RSPH4A, RFX4, GLI2, VANGL2, LEFTY2, CNTLN, GUCA1B, IFT22, ARPC4, PPP1R7, KIF3A, IFT57, RSPH9,
MBOAT7, TFRC, PCNT, ARF4, ANO2, ODAD1, FAM161B, AKAP1, SEPTIN7P2, PRPH2, S100A5, ODAD3, KCNU1, TBCCD1, ARTN, CROCC, SNX10, BBS10, AGTPBP1, ODAD2, NEK4, TRAPPC8, SCLT1, ATP8A2, CEP135,
ODF2, RGS9, DCDC2, MCHR2, NUBP1, GOLGB1, RILPL2, CEP83, THEMIS, NUBP2, IPPK, NUDC, HTR6, SEPTIN5, CATSPER1, STARD6, DNALI1, FUZ, DYNC2I2, JADE1, FAM161A, AKAP11, CEP70, HTR7, STK38L,
RFX2, FTL, KIZ, FTH1, RP2, MSH6, SDCCAG8, GCA, BBS9, KIAA0319, PAQR7, RGS9BP, CEP170, PRKAR2B, NPR2, CEP97, PLEKHN1, EVC2, CNTN1, LHX1, RSPH6A, SEPTIN12, TTL, FBF1, SFI1,
EXOC6, AK7, FTMT, CEP63, NOTCH1, S100A1, PDC, SLC25A31, CELSR2, USP9X, DVL1, RAB10, IFT80, IFT140, ROM1, RAB8B, AHI1, LMLN, SSNA1, PRICKLE1, ALMS1, ALB, LGALS13, TMPRSS13, ZIC2,
CAD, SCD5, VANGL1, KLC3, LAP3, GABARAPL2, PHF12, WDR19, MGAM, SSX2IP, MYOC, TUBA4A, ANXA1, TUBD1, CNR1, SLC51A, EFHC1, EVC, SPAM1, RAB5C, SPTLC2, FRMD6, RAB28, PI4KB, CRNN,
SENP3, CYP17A1, HDAC6, TRIM10, MARK4, GRK5, FNDC3A, TRIM26, S100B, TRPV4, TRIM15, PARD3, CDKN2A, SEPTIN7, SNED1, RAB23, ADCY2, DNM2, AK2, NEK1, HYLS1, FOXP2, CYP24A1, WHRN, SNORA29,
TRIP11, FZD6, RAB11A, CDK20, HSP90AA1, INSR, SUFU, GABARAPL1, LDB3, FLCN, PDE1A, PTOV1, HAS2, RAPSN, AK1, HSPD1, TJP2, HAS1, SCD, HPRT1, GPX4, SHBG, ATP2A2, CDSN, VCL,
ACO2, SREBF1, CHRNA4

Set: motile cilium
A cilium which has a variable arrangement of axonemal microtubules, contains molecular motors, and beats with a characteristic whip-like pattern that promotes cell motility or transport of fluids and other cells across a cell surface. Motile cilia are typically found in multiple copies on epithelial cells that line the lumenal ducts of various tissues. Motile cilia may also function as sensory organelles. (Gene Ontology, GO_0031514)
